Organism: Homo sapiens
Source: Harmonizome dataset Rummagene Transcription Factor Associations 2026
Set type: transcription factor
Association: gene-transcription factor associations from automated text-mining of biomedical literature
Measurement: association by text-mining

Genes (55):
- SESN1 (sestrin 1)
- SET (SET nuclear proto-oncogene)
- ZNF581 (zinc finger protein 581)
- CHPT1 (choline phosphotransferase 1)
- CHD2 (chromodomain helicase DNA binding protein 2)
- RIPOR2 (RHO family interacting cell polarization regulator 2)
- ZNF821 (zinc finger protein 821)
- C1QBP (complement C1q binding protein)
- CIAO2A (cytosolic iron-sulfur assembly component 2A)
- ABLIM1 (actin binding LIM protein 1)
- MT-ND5 (mitochondrially encoded NADH dehydrogenase 5)
- P2RY8 (P2Y receptor family member 8)
- HDAC1 (histone deacetylase 1)
- UBXN1 (UBX domain protein 1)
- SP140L (SP140 like nuclear body protein)
- HERPUD1 (homocysteine inducible ER protein with ubiquitin like domain 1)
- CD69 (CD69 molecule)
- CYFIP2 (cytoplasmic FMR1 interacting protein 2)
- RABEP1 (rabaptin, RAB GTPase binding effector protein 1)
- SLAMF6 (SLAM family member 6)
- BEX2 (brain expressed X-linked 2)
- OCIAD2 (OCIA domain containing 2)
- MIF (macrophage migration inhibitory factor)
- THRAP3 (thyroid hormone receptor associated protein 3)
- TMEM154 (transmembrane protein 154)
- DDHD2 (DDHD domain containing 2)
- NCOA3 (nuclear receptor coactivator 3)
- ATIC (5-aminoimidazole-4-carboxamide ribonucleotide formyltransferase/IMP cyclohydrolase)
- HSPA8 (heat shock protein family A (Hsp70) member 8)
- MYO1E (myosin IE)
- HDAC9 (histone deacetylase 9)
- TUBB (tubulin beta class I)
- TMEM131L (transmembrane 131 like)
- DCTPP1 (dCTP pyrophosphatase 1)
- CYSLTR1 (cysteinyl leukotriene receptor 1)
- LSM2 (LSM2 homolog, U6 small nuclear RNA and mRNA degradation associated)
- TAPT1 (transmembrane anterior posterior transformation 1)
- CCT2 (chaperonin containing TCP1 subunit 2)
- DOP1B (DOP1 leucine zipper like protein B)
- PPP1CC (protein phosphatase 1 catalytic subunit gamma)
- ALOX5 (arachidonate 5-lipoxygenase)
- EIF3D (eukaryotic translation initiation factor 3 subunit D)
- CARD11 (caspase recruitment domain family member 11)
- MGAT5 (alpha-1,6-mannosylglycoprotein 6-beta-N-acetylglucosaminyltransferase)
- CDC123 (cell division cycle 123)
- PIM2 (Pim-2 proto-oncogene, serine/threonine kinase)
- ZFP36L1 (ZFP36 like 1 zinc finger CCCH-type)
- UXT (ubiquitously expressed prefoldin like chaperone)
- TBC1D10C (TBC1 domain family member 10C)
- CNN2 (calponin 2)
- RBM38 (RNA binding motif protein 38)
- USP11 (ubiquitin specific peptidase 11)
- KPNA5 (karyopherin subunit alpha 5)
- PRMT1 (protein arginine methyltransferase 1)
- LY9 (lymphocyte antigen 9)

Gene list: PMC11665843-SYB2-18-218-s001.pdf-8-SP110_SP110
Study: PMC11665843
